Pathway: repaglinide pharmacokinetics pathway
Species: Homo sapiens
Database: Rat Genome Database Pathway Ontology annotations
Description: The pathway of processing - absorption, distribution, metabolism or elimination - of repaglinide. The drug is used as an inhibitor of ATP-dependent potassium channel. By blocking the channel it stimulates insulin secretion to lower blood glucose level. Genetic variations can result in changes in the availability of the drug.
Identifier: PW:0000726
Parent terms: is a anti-diabetic drug pathway
Evidence codes: TAS traceable author statement

Genes annotated directly (3):
- CYP2C8 (cytochrome P450 family 2 subfamily C member 8): TAS PMID:17253883
- CYP3A4 (cytochrome P450 family 3 subfamily A member 4): TAS PMID:17253883
- SLCO1B1 (solute carrier organic anion transporter family member 1B1): TAS PMID:17253883
